Cd4-positive, alpha-beta t cell
Homo sapiens, miEAA, Published cell specific mature

microRNAs (1):
- hsa-miR-4478
